Gene list: abnormal brain interneuron morphology
Species: Mus musculus (genes given as human orthologs)
Database: Harmonizome dataset MPO Gene-Phenotype Associations
Description: any structural anomaly of neurons that exclusively interact with other neurons in the brain; this includes most brain neuronal cell types (Mammalian Phenotype Ontology, MP_0004101)
Link: http://www.informatics.jax.org/searches/Phat.cgi?id=MP:0004101
Set type: phenotype
Association: gene-phenotype associations from phenotyping studies of knockout mice
Measurement: association by various assays depending on phenotype

Genes (24):
- ARX (aristaless related homeobox)
- BDNF (brain derived neurotrophic factor)
- CADPS2 (calcium dependent secretion activator 2)
- CHRNA7 (cholinergic receptor nicotinic alpha 7 subunit)
- CNTNAP2 (contactin associated protein 2)
- DCX (doublecortin)
- DGCR8 (DGCR8 microprocessor complex subunit)
- GAD1 (glutamate decarboxylase 1)
- GSX2 (GS homeobox 2)
- IL6 (interleukin 6)
- KLK8 (kallikrein related peptidase 8)
- LHX6 (LIM homeobox 6)
- LRPAP1 (LDL receptor related protein associated protein 1)
- MYCBP2 (MYC binding protein 2)
- NHLRC1 (NHL repeat containing E3 ubiquitin protein ligase 1)
- PDYN (prodynorphin)
- PHOX2B (paired like homeobox 2B)
- PLAUR (plasminogen activator, urokinase receptor)
- ROBO2 (roundabout guidance receptor 2)
- RORA (RAR related orphan receptor A)
- SATB1 (SATB homeobox 1)
- SLC12A5 (solute carrier family 12 member 5)
- TUBB2B (tubulin beta 2B class IIb)
- ZNF365 (zinc finger protein 365)
